Organism: Drosophila melanogaster
Source: FlyBase phenotype annotations (phenotypic class, or the anatomical structure affected)

Genes whose perturbation gives this phenotype (1):
- cln (clown): cln<1> PMID:7498742

Phenotype: eye dorsal compartment
Parts of the adult eye which develop from the dorsal compartment of the eye disc.
Identifier: FBbt:00111608
Parent terms: is a compartment; part of eye
